microRNA set: potassium channel activator activity (GO:0099104)
Species: Mus musculus
Database: miEAA, GO Annotations indirect mature

microRNAs (16):
mmu-miR-150-5p, mmu-miR-223-3p, mmu-miR-29b-1-5p, mmu-miR-17-5p, mmu-miR-30e-5p, mmu-miR-199a-3p, mmu-miR-149-5p, mmu-miR-340-5p, mmu-miR-214-3p, mmu-miR-155-5p, mmu-miR-301b-3p, mmu-miR-709, mmu-let-7b-5p, mmu-miR-342-5p, mmu-miR-182-5p, mmu-miR-101a-3p
